Gene set: sieve tube
Species: Homo sapiens
Database: Harmonizome dataset TISSUES Text-mining Tissue Protein Expression Evidence Scores
Description: Found in phloem tissue, sieve tubes lack a nucleus, and are thought to be responsible for the translocation of material across the phloem tissue. (BRENDA Tissue and Enzyme Source Ontology, BTO_0001247)
Set type: tissue
Association: protein-tissue associations from automated text-mining of biomedical literature
Measurement: association by text-mining

Genes (43):
SKAP2, TRIM25, MAPK6, ATP8A1, UGP2, PPCS, MDH2, MDH1, SLC5A4, GLRX, ME2, PPA1, ME1, ME3, IDH2, TST, TREH, GUSB, DBI, DNAH8, PFN4, TPI1, PFN2, PFN1, RNASE1,
FBP1, EEF2, GAPDH, IDH1, GPI, SDF4, TRIM37, MMD, CASR, PFKM, CALM3, CALM2, CALM1, TXN, HSPD1, HK1, PKLR, CS
